Organism: Homo sapiens
Source: Enrichr library Rummagene transcription factors
Set type: gene sets mined from supplementary tables of open-access papers
Resource: https://rummagene.com/

Genes (21):
LURAP1L, RAB3GAP1, THUMPD2, ANO2, NCK1, CREB1, ANKMY1, GPATCH8, ASPH, ITPRIP, OR56B4, FAM110C, PLEKHG1, ERLIN1, OTUD4, MOBP, RFX3, RALB, DIAPH2, CDNF, MAPK3

Gene list: PMC10363146-41598 2023 38681 MOESM1 ESM.pdf-332-KLF10 KLF10
Study: PMC10363146
